# BTG/Tob family

Organism: Homo sapiens
Source: HGNC gene groups

The mammalian BTG/Tob family gene products have anti-proliferative ability and are characterised by a conserved BTG domain. Tob subfamily members have the most extensive C-terminal regions. The BTG domain mediates interactions with the highly similar Caf1a (CNOT7) and Caf1b (CNOT8) catalytic subunits of the Ccr4-Not deadenylase complex. Overexpression of BTG/Tob proteins is associated with the inhibition of G1 to S-phase cell cycle progression and decreased cell proliferation in a variety of cell types. References: PMID:25951976, PMID:11377414, PMID:23236473.

Members (6):
BTG1, BTG2, BTG3, BTG4, TOB1, TOB2

Identifier: HGNC group 1309
